metathoracic leg anterior compartment
Drosophila melanogaster, FlyBase phenotype annotations (phenotypic class, or the anatomical structure affected)

The anterior compartment of the adult metathoracic leg.

Identifier: FBbt:00111611
Parent terms: is a leg anterior compartment; part of metathoracic leg

Genes whose perturbation gives this phenotype (3):
- Pcl (Polycomblike): Pcl<1> PMID:6813190; Pcl<3> PMID:6813190
- ph-d (polyhomeotic distal): ph-d<1> PMID:3920476; ph-d<4> PMID:3920476; ph-d<2> (heat sensitive) PMID:3920476
- Ubx (Ultrabithorax): Ubx<bx-3> PMID:28305286
